microRNA set: CDK1
Species: Homo sapiens
Database: miEAA, miRTarBase mature

microRNAs (52):
hsa-miR-4256 hsa-miR-514a-5p hsa-miR-31-5p hsa-miR-6838-5p hsa-miR-193b-3p hsa-miR-301b-5p hsa-miR-92a-3p hsa-miR-4750-3p hsa-miR-4714-5p hsa-miR-497-5p hsa-miR-1295b-3p hsa-miR-4468 hsa-miR-15b-5p hsa-miR-16-5p hsa-miR-590-3p hsa-miR-24-3p hsa-miR-3664-5p hsa-miR-302a-3p hsa-miR-301a-5p hsa-miR-103a-3p hsa-miR-599 hsa-miR-548at-3p hsa-miR-5688 hsa-miR-3910 hsa-miR-4747-3p
hsa-miR-641 hsa-miR-548as-3p hsa-miR-205-5p hsa-miR-195-5p hsa-miR-548t-3p hsa-miR-935 hsa-miR-1277-5p hsa-miR-424-5p hsa-miR-663a hsa-miR-6507-5p hsa-miR-107 hsa-miR-4670-3p hsa-miR-2053 hsa-miR-495-3p hsa-miR-548ap-3p hsa-miR-4310 hsa-miR-548ay-3p hsa-miR-15a-5p hsa-miR-5585-5p hsa-miR-3161 hsa-miR-548aa hsa-miR-410-3p hsa-miR-186-3p hsa-miR-488-5p hsa-miR-7157-5p
hsa-miR-3617-5p hsa-miR-556-3p
